Factor: Gtf2e2 (general transcription factor II E, polypeptide 2 (beta subunit))
Species: Mus musculus
Database: ChIP-Atlas target genes
Method: ChIP-seq peaks within 1 kb of the transcription start site, averaged over public experiments; at most 1,000 genes are listed

Genes ranked by mean peak score (1000):
Eapp, Btg1, Rdm1, Atf4, Gadd45b, Tex14, Selenop, Rplp0, Lrp6, Pabpc1, H3f3b, H3c6, Tti2, Poldip3, Zbtb37, Rpl3, Hspa5, Ptma, Znfx1, Ube2s, Srsf7, Gtf2b, Hpx, Rpl41, Rpl22l1,
Ahsg, Rps9, Sfpq, Rps20, Apoa1, Errfi1, Sod1, Gapdh, Pabpc4, Nabp1, H2bc21, H2ac21, H2ac20, Ifrd1, Rps27rt, Rab13, Id1, Anp32e, Srsf2, Mfsd11, Rps12, Alb, Polr2a, Ass1, P4ha1,
Fabp5, Rplp1, Tsc22d1, Pck1, P4hb, Cd81, H4c4, H4c3, Hmgcs2, Ppp1r10, Mrps18b, Trf, Osgin1, Ppia, Mat2a, Hspa8, Rpl10, Rpl15, Nkiras1, H3c7, H2bc9, 1810009A15Rik, Grcc10, Angptl8, Arl6ip1,
Fgb, Gtf2f1, Txnip, Jpt1, Hnrnph1, Utp14b, Acsl3, Alyref2, Ubc, Tubb4b, Ahcy, Prdx1, Rps21, Apoe, H2ac25, Mcl1, H1f2, Fga, Sdc4, Npm1, Fn1, Trim28, Ttr, Ftl1, Rnf19b,
Rps3, Cps1, Calr, H1f4, Insig1, Sgk1, Nfkbia, H2ac19, H2ac18, Traf7, Rpl9, Lias, Tubb2a, Vtn, Eef1a1, Ints6, Taf1d, Bkgd, Rpl23, H3c13, H2bc18, Id3, Id2, B2m, Dgat2,
Sned1, Rsrc2, Kntc1, Zfp36l1, Hnrnpdl, Enoph1, H3c15, H3c14, Fus, H4c8, Jund, Clec2d, Gc, Ier5, Luc7l2, Sptan1, Kdm4c, Glul, Rps15a, Rps2, Hnrnpa1, Cbx5, Tra2a, Rps13, Plk2,
Slc3a2, Rps28, Ndufa7, Arrdc2, Ddit4, Nasp, Aldob, Rpl13a, Actb, Tpt1, Rpl28, Asmt, Mafb, Cpeb4, Slc25a4, Tob2, Rpl31, Fads2, Tubd1, Rps6kb1, Ubb, Peli1, Dnajb9, Rpl5, Rps3a1,
C3, Rps29, Rpl13, Serpina1a, Cited2, Rps5, Rpl7a, Med22, Glce, Rpl8, Hsp90ab1, Igfbp1, Epc1, H1f3, Pnrc1, Oasl1, Serpina1b, Eif4g2, Fgg, Fam53c, Sqstm1, Gpx1, Nufip2, Rpl14, Aldoa,
Klf2, Amd2, Amd1, Alas1, Slc38a2, Clu, Scarb1, Rpsa, Cox10, Tuba1b, Sult1a1, Khk, Tob1, Smoc1, Txn1, Azin1, Aplp2, Herpud1, Grem2, Rps19, Pdlim5, Rps6, Cebpa, Rpl6, Cd164,
BC005537, Ier2, Ddx5, Cep95, H3c1, Agt, Sertad1, Mknk2, Gadd45g, H4c18, H2bc13, H2ac13, Dnaja1, Ctsl, Zwilch, Rpl4, Hes1, Eif4a1, Rhob, Tnfaip2, Hhex, Ipo7, Cirbp, Dynll1, Mob1b,
Vcl, Rpl30, G6pc1, Slc27a2, Hsp90aa1, Nfe2l2, Rpl17, Hnrnpa2b1, Cbx3, Rassf5, Shld2, Glud1, Rps10, Srsf3, Gtf2a1, Nfat5, H4c14, Rps4x, Azgp1, Rps24, Litaf, Fh1, Eef2, H3f3a, Tuba1c,
Rab5b, Dstn, Abcc2, Maf, Mak16, Rps26, Zfp36, Por, Rnase4, Ang, H4c1, Skp1, Fth1, 2410002F23Rik, Rsrp1, Tsc22d2, Rpl22, Arl4d, Slc25a25, Marchf3, Rps7, Hmox1, Rpl27a, H2bc15, H2ac15,
H2-K1, Hnrnpc, Acer3, Gls, Rpl10a, Cdk13, Foxq1, Apob, Cyp2d10, Alg14, Smc3, Sp1, Vamp1, Irs2, Styxl1, Rpl12, Mdh2, Lrsam1, H4f16, Zfp207, H2-Q10, Birc5, Tpi1, Fubp1, Dnajb4,
Jmjd1c, Gk, Nucleolin, Hmgcs1, Ftcd, Sephs2, Rps16, Ggct, Irf1, Rpl29, Cpt1a, Fmo5, Cyp2e1, Acaa2, Chchd2, Aff1, Orai1, Gnmt, H2ax, Fos, Cldn3, Map2k2, Krt18, Ing1, Icam1,
Hexim1, Rplp2, Rpl18a, Naca, Bhmt, Sod2, Ern1, F2, Rpl27, Tbx3, Oaz1, Farp2, Clta, Snd1, Taf15, Serpina10, Sphk2, Rpl18, Arrdc3, H4c2, Tfrc, Cat, Smg5, Serpina1c, Ccnl1,
Polr3d, Depp1, Ulk1, H4c17, Tcim, Slc9a1, Klf6, Mttp, Jun, Rbm39, Lpl, H3c11, Tmem19, Ppp1r3c, Tcta, Rhoa, Zfp825, Lrrc28, Slc25a30, Igfbp4, Smtn, Acly, Hnrnpa3, Nsmce3, H4c9,
Impdh2, Slc25a3, Topors, Tzmp1, Dctn4, Rpl7, Ndufs1, Eef1b2, Esrp2, Npc2, Isca2, Zc3h15, Vps52, Rps18, Mbtps1, Mtarc2, Nedd9, Glo1, Mat1a, Dhx9, Rps15, Ccni, 2010109A12Rik, Pitpnc1, Tdo2,
Mrpl45, Gm9949, Adrb2, Tmbim6, Ptbp1, Ing2, Setdb2, Gm45935, Cab39l, Gsta3, Bsg, Calm2, Ier5l, Selenbp1, Lap3, Rpl36al, Rpl36a, Mgat2, Abhd2, Hs3st3b1, Sptssa, Rps8, Dnajb1, Anxa5, 1810062G17Rik,
Slc25a5, Hexim2, Tat, Rps23, Hsd17b11, Ctdsp2, Sde2, Cxcr4, Arl8b, Ywhag, Hnrnpab, Zfp36l2, Wdr89, Luc7l, Pgrmc1, Depdc7, Setd5, Slc25a42, Rpl39, Rnpc3, Rapgef6, Ehhadh, 1810055G02Rik, Btg2, Rpl24,
Foxo3, Calm1, Rab6a, Exd1, Chp1, Gm9222, Slc40a1, Nr2f2, Rpl36, Cebpd, Rnf111, Cyp3a25, Bcl2l11, Trpm7, Rnd3, Taf13, G0s2, Serpina3n, Fam43a, Atp2c1, Rcan1, Irf2bp2, Cdkn1a, Cth, Uox,
Rbbp6, Rsf1, Aamdc, Rgs16, H2bc4, H2ac6, Chka, H2bc8, H2ac8, Bahcc1, Aasdh, Slc16a1, Akap13, Tpp2, Fzd8, Abca1, Endog, Adpgk, Acer2, Hint3, Eif5, Dram2, Cept1, Cyb5a, Col18a1,
Srgap2, Plod1, Leap2, Fam72a, Zfp706, Arl4a, Paxip1, Rraga, Efnb1, Srsf5, Naa16, Net1, H4c11, Csnk1a1, Rbm25, Phaf1, Itih4, Atp5f1b, Cutc, Cox15, Tubb5, Rps27a, Clhc1, Mtmr2, Csrp2,
Srp54c, Srp54b, Apoc1, Gbe1, Dio1, Ebpl, Baiap2, Acy3, Pdia3, Catsper2, Rpl21, Ddx3x, Atp5mc1, Adprh, Txnl1, Med21, Snx21, Clk1, Jak1, H1f1, Fnbp1, Hgfac, Atp5mc2, Csrnp2, Zfand5,
Hmox2, Lasp1, Eef1g, Gch1, Mib1, Rack1, Cfh, Ppp1cb, Abhd3, Mavs, Kin, Atp5f1c, Eif4ebp2, Serinc5, Ppp1r15a, Plekha4, Itih3, Top1, Junb, Dtwd2, Cnot8, Rpl37a, Hint1, Cenpa, Trappc1,
Cntrob, Acat1, Sf3b1, Mocs1, Slc4a4, Rtn3, Bnip2, Mbnl2, Maged1, Dsp, Akap10, Prpsap2, Cdkn2aip, Nfkbiz, Acsl1, Sppl2a, Gadd45a, Dnajc3, Ctbs, Mertk, Gtf3c6, Gpr155, Trp53inp1, Serpina3m, Rarb,
Ppib, Ifngr1, Vgll4, Flvcr1, Rbm14, Gm21992, Serbp1, Rmi1, Hnrnpk, Rnf103, Pnp, Narf, Rint1, Raf1, Gorasp2, Ddx23, Rpl19, Rpl35a, Iqcg, Ints3, Zfp428, Uhrf2, Cyp7a1, Ctnnb1, Srsf10,
Smim10l1, Plin2, Ldha, Hmgcr, Dbi, 3110009E18Rik, Ndufa6, Atp5mc3, Mapk1, Wsb1, Ets2, Aldh1l1, Gcc1, Fbxo21, Megf9, Rbm33, Atxn7l3b, Hp, Actr3, Eif3a, Crot, Rbm12b2, Phlda1, Ttc9c, Hnrnpul2,
Prrg1, Pccb, Tex30, Psap, Zfp213, Rpl32, Trib1, Calu, Sh3bgrl2, Tbpl1, Slc18a1, Rpl23a, Ccng1, Atp6v1b2, Kif1c, Inca1, Ndel1, Sap18b, Sap18, Stard5, Cnksr3, 4833420G17Rik, Trim25, Arf6, Atosa,
Ccdc15, Snrpb, Cnbp, Rpl26, Pdss2, Steap4, Cdo1, Klf10, Bche, Med17, Btf3, Pxmp4, Snu13, Pgls, Gpr19, Ddb1, Gpi1, Tuba4a, Fam222b, Tatdn3, Nsl1, Thumpd3, Prdx3, Chd4, Psmb4,
Snx5, Ndufc2, Mgme1, Rnf20, Ankhd1, Usp48, Rfx3, Afm, Sh3bp5, Haus1, Atp5f1a, Apoh, Qars1, Paqr7, Manf, Elovl5, Jup, Vps28, Map4, Krt8, Srp68, Sec61g, Cdk12, Ca2, Stmp1,
Sdhc, Ndufv3, Mpz, Slx9, Gstm1, Ssbp1, Enc1, Rps14, Nkrf, Nars1, Cox7c, Ttc7, Srsf4, Mlh1, Hif1a, Epm2aip1, Ubl7, Dis3l, Asgr1, Tgm2, Ppp2r5a, Cyp2c70, Frmd6, Faxdc2, Klf7,
Susd6, Sec61a2, Tor1aip2, Rnf216, Pxdc1, Fbp1, Slc25a32, Dcaf13, Gnb1l, Fabp1, Rpl37, Lonrf3, Neu3, Csde1, Serpind1, Caprin1, Tbc1d5, Slc26a2, Mpp7, Asgr2, Xbp1, Lgr4, Irf8, G3bp1, Dnajc19,
Retsat, Elmod3, Snupn, Cyp27a1, Arpc2, Pcf11, Notch2, Aldh3a2, Gamt, Acsm3, Lgals9, Phyh, Lamp2, Eci1, Ece1, Coq9, Ciapin1, Apoa2, Paf1, Med29, Zfp51, Urgcp, Trir, Ttc41, Slc20a1,
Sgpl1, Rpl11, Hsp90b1, Dele1, Cers2, Hsd3b7, Fem1c, Drg1, Vmn2r4, Sdc2, Myc, Ep400, Mcu, Sfxn2, Rps17, Golga7, Arl3, Acadm, Cyp3a11, Adh1, Hspa4, B4galt3, 1600014C10Rik, Plpp3, Lpin2,
H2bc12, H2ac12, Sf3b6, Apoc3, Khdc4, Ctsb, Usp18, Mt1, H1f0, Acp2, Tomt, Spg11, Ly6g2, Lamtor1, Eif1, BC004004, Uqcrfs1, Cdc37l1, Abcb10, Taf5, Puf60, Tnrc6c, Tmem39a, Sdha, Foxo1,
Ccdc127, Gjb1, Zkscan1, Ppp1r3b, Ncoa4, Hsd17b7, Whamm, Sardh, Fem1b, Cers6, Agxt2, Slc25a51, Retreg2, Cnppd1, Gyg1, Rasl11b, H2bc6, Gm5617, Sec24a, Zfp959, Ugt1a1, Uspl1, Slain2, Lcat, B230219D22Rik,
Srp54a, Fggy, Creb1, Cltc, Acap2, Rbm27, Ndfip2, Tmt1b, Ier3, Ywhaq, Rnf169, Cbll1, Hykk, Rpap3, Cpox, Slc15a4, Hnrnpm, Desi2, Tyw1, Sbds, Slc72a1, Eif4e, Uvrag, Apobec1, Trim41,
Snrpd3, Gucd1, Kyat3, Cotl1, Wdr77, Prpf4b, H3c2, C2cd2, Atp5pb, Tbc1d13, Tmem126a, Tmem106b, Lbh, Hjurp, Egr1, A730008H23Rik, Dap, Tab2, Msrb1, Msh5, Tmed5, Rabif, Prcp, Ddias, Cfl1,
Ccdc18, Uba2, Rbm12b1, Dnajc22, Ube2g1, Sorbs1, Gfpt1, Zscan21, Slc39a8, Pik3ca, H3c3, Arl15, Adamts1, Sem1, Nrf1, Rnf10, Herc2, Glcci1, Fzd7, Tfcp2, H2bc11, H2ac11, Urad, Ogfod1, Nudt21,
Ggcx, Them4, Gstp1, Wac, Rab3gap1, Xrcc6, Sesn2, Rb1cc1, Nxf1, Lipa, Desi1, Psma3, Malt1, Angptl4, Zfp963, Ube2z, Dlc1, Aldh2, Rfesd, Mims2, Bmal1, Ppid, Selenoi, Bdh1, Lrrc61
